Organism: Homo sapiens
Source: Gene Ontology annotations
Aspect: molecular function
Evidence codes: IDA direct assay; IEA electronic annotation; IPI physical interaction

Genes annotated directly (12):
- CACNA1C (calcium voltage-gated channel subunit alpha1 C): enables, IPI with ACTN2 (occurs in heart) PMID:17110593
- CACNA1D (calcium voltage-gated channel subunit alpha1 D): enables, IPI with ACTN2 (occurs in heart) PMID:17110593
- DAG1 (dystroglycan 1): enables, IDA PMID:18341635
- KCNA5 (potassium voltage-gated channel subfamily A member 5): enables, IPI with ACTN2 PMID:10812072
- KCNN2 (potassium calcium-activated channel subfamily N member 2): enables, IPI with ACTN2 (occurs in heart) PMID:17110593
- MAGI1 (membrane associated guanylate kinase, WW and PDZ domain containing 1): enables, IPI with ACTN1 PMID:16464232
- MYOT (myotilin): enables, IDA PMID:10958653
- PDLIM4 (PDZ and LIM domain 4): enables, IPI with ACTN1 PMID:20120020
- PKD2L1 (polycystin 2 like 1, transient receptor potential cation channel): enables, IPI with ACTN1 PMID:17944866
- PPARG (peroxisome proliferator activated receptor gamma): enables, IPI with ACTN4 PMID:22351778
- RARA (retinoic acid receptor alpha): enables, IPI with ACTN4 PMID:22351778
- SYNPO2 (synaptopodin 2): enables, IDA PMID:20554076

Genes annotated directly: enables, IEA (4):
ADORA2A LRRC10 PTPRT XIRP2

Further genes annotated to more specific terms (11):
LDB3, MYPN, NRAP, PALLD, PDLIM1, PDLIM2, PDLIM3, PDLIM5, PDLIM7, PRICKLE4, TTN

GO term: alpha-actinin binding
Binding to alpha-actinin, one of a family of proteins that cross-link F-actin as antiparallel homodimers. Alpha-actinin has a molecular mass of 93-103 KDa; at the N-terminus there are two calponin homology domains, at the C-terminus there are two EF-hands. These two domains are connected by the rod domain. This domain is formed by triple-helical spectrin repeats.
Identifier: GO:0051393
Parent terms: is a actinin binding
Child terms with annotated genes: muscle alpha-actinin binding (14)
